# retrograde transport, endosome to Golgi

Organism: Danio rerio
Source: Gene Ontology annotations
Aspect: biological process
Evidence codes: IBA biological aspect of ancestor; IEA electronic annotation; ISS sequence or structural similarity

The directed movement of membrane-bounded vesicles from endosomes back to the trans-Golgi network where they are recycled for further rounds of transport.

Genes annotated directly (4):
- tbc1d23 (TBC1 domain family, member 23): involved in, IEA; IBA
- vps29 (VPS29 retromer complex component): involved in, IEA; IBA
- vps35 (VPS35 retromer complex component): involved in, IEA; IBA
- washc1 (WASH complex subunit 1): involved in, ISS; IBA

Genes annotated directly: involved in, IBA (22):
- snx6 (sorting nexin 6)
- vps51 (VPS51 subunit of GARP complex)
- bet1l (Bet1 golgi vesicular membrane trafficking protein like)
- tbc1d5 (TBC1 domain family, member 5)
- leprot (leptin receptor overlapping transcript)
- vti1a (vesicle transport through interaction with t-SNAREs 1A)
- dop1b (DOP1 leucine zipper like protein B)
- rab9b (RAB9B, member RAS oncogene family)
- snx1a (sorting nexin 1a)
- ankfy1 (ankyrin repeat and FYVE domain containing 1)
- slc66a2 (solute carrier family 66 member 2)
- heatr5b (HEAT repeat containing 5B)
- vps52 (VPS52 subunit of GARP complex)
- vps26b (VPS26, retromer complex component B)
- heatr5a (HEAT repeat containing 5a)
- evi5a (ecotropic viral integration site 5a)
- vps26bl (vacuolar protein sorting 26 homolog B, like)
- dennd5a (DENN domain containing 5A)
- si:dkey-82f1.1 (si:dkey-82f1.1)
- vps26a (VPS26, retromer complex component A)
- prepl (prolyl endopeptidase like)
- rab41 (RAB41, member RAS oncogene family)

Genes annotated directly: involved in, IEA (4):
snx8a, snx8b, vps50, vps53

Further genes annotated to more specific terms (2):
- trappc2 (trafficking protein particle complex subunit 2)
- trappc2l (trafficking protein particle complex subunit 2L)

Identifier: GO:0042147
Synonyms: retrograde (endosome to Golgi) transport
Parent terms: is a endosomal transport; is a cytosolic transport
Child terms with annotated genes: early endosome to Golgi transport (4)
